# GO0001946 lymphangiogenesis

Organism: Rattus norvegicus
Source: miEAA, miRWalk GO mature

microRNAs (1):
rno-miR-494-3p
